Organism: Homo sapiens
Source: Harmonizome
Sets of genes/proteins extracted from pathway figures in research publications using optical character recognition, updated for 2024

ELF3, NOTCH3 (PMC10758155__F6; Huaier suppresses cell viability, migration and invasion in human non-small cell lung cancer via lncRNA DLEU2/miR-212-5p/ELF3 axis (Pathway Figure Optical Character Recognition, ))
PHGDH, PSAT1, PSPH, SHMT2 (PMC10141515__F6; Differentially expressed proteins of the serine metabolic pathway in ovarian cancer (Pathway Figure Optical Character Recognition, ))
BAX, BID, FADD (PMC10216286__F1; The TRAIL apoptosis pathway (Pathway Figure Optical Character Recognition, ))
CGAS, ENPP1, IL1B, TBK1, TNF (PMC10960729__F4; Activation and inhibition of the cGAS–STING signaling pathway in viral infection (Pathway Figure Optical Character Recognition, ))
GAB1, GRB2, HGF (PMC2666844__F5; Simplified schematic of hepatocyte growth factor (HGF)/MET signaling pathway (Pathway Figure Optical Character Recognition, ))
EGFR, MTOR, PTEN (PMC2669548__F1; Generalized schematic presentation of signaling pathways targeted by molecular therapies in malignant glioma (Pathway Figure Optical Character Recognition, ))
APC, CD44, CTNNB1, GSK3B, LRP6, MYC (PMC10458348__F4; Histone Modification of Colorectal Cancer by Natural Products (Pathway Figure Optical Character Recognition, ))
IRF3, IRF7, IRF9, STAT2 (PMC3073335__F2; RNA helicases of the RIG-I-like receptor (RLR) family play a crucial role in the innate antiviral response (Pathway Figure Optical Character Recognition, ))
BCR, EGFR, SRC (PMC11011165__F1; Inappropriate STAT activation in cancer cells (Pathway Figure Optical Character Recognition, ))
CD28, STAT4, TLR2 (PMC2118167__F7; Proposed model for the intersection of innate and adaptive immunity during polysaccharide-induced abscess formation in the peritoneal cavity (Pathway Figure Optical Character Recognition, ))
BAD, DOCK2, PROC (PMC10944288__F1; chemokine signaling pathway (hsa04062) as outlined in the KEGG database (Pathway Figure Optical Character Recognition, ))
EEA1, EGF, EGFR, SMAD2, SMAD3 (PMC1992519__F2; Signaling on the endocytic pathway (Pathway Figure Optical Character Recognition, ))
METRNL, NRG4, TFAM (PMC11012151__F7; Exercise in Diabetic Nephropathy: Protective Effects and Molecular Mechanism (Pathway Figure Optical Character Recognition, ))
MT-CO2, CTNNB1, FGF2, TCF7 (PMC10301029__F2; Overlap between the tyrosine kinase pathway, Wnt/Beta-catenin, and prostaglandin inflammation pathways (Pathway Figure Optical Character Recognition, ))
LATS1, LATS2, MST1, MTOR, PTEN, SAV1 (PMC10528641__F2; Regulatory Mechanisms That Guide the Fetal to Postnatal Transition of Cardiomyocytes (Pathway Figure Optical Character Recognition, ))
CAT, EGF, EPS15, HRG, PXN (PMC1682017__F4; Effect of increased HER2 expression on phosphorylation sites within the EGFR signaling network (Pathway Figure Optical Character Recognition, ))
ATM, ATR, CDK2, CDK4, CDK6 (PMC11172503__F2; Anti-senescence effect and molecular mechanisms of royal jelly (RJ) and its components on cellular senescence, healthy aging, and longevity induced by endogenous and exogenous factors (Pathway Figure Optical Character Recognition, ))
FOXM1, IL6, STAT3 (PMC10216727__F3; Proposed mechanism of vagus-mediated liver regeneration (Pathway Figure Optical Character Recognition, ))
IL1B, NLRP3, TLR4 (PMC10375653__F2; Involvement of the SIRT1-NLRP3 pathway in the inflammatory response (Pathway Figure Optical Character Recognition, ))
CAD, COMT, EBF1, MYB, PRX (PMC11024365__F9; Proposed modeling of antioxidant mechanisms in H (Pathway Figure Optical Character Recognition, ))
CCN1, ENG, PIGF, TGFBR1 (PMC11049059__F8; CCN1-mediated signaling pathway in pregnant women with SARS-CoV-2-infection (Pathway Figure Optical Character Recognition, ))
LOX, TES, TSPO (PMC2596245__F3; EET- or sEHI-mediated antihyperalgesia occurs through 2 distinct mechanisms (Pathway Figure Optical Character Recognition, ))
FADD, MYD88, REL, TUB (PMC2253531__F5; Induction of immune response to Wolbachia infection in S2 cells (Pathway Figure Optical Character Recognition, ))
EGFR, EGR1, FSHB, GNRHR, HBEGF, LHB (PMC10380468__F2; Investigation of the Effects of Metallic Nanoparticles on Fertility Outcomes and Endocrine Modification of the Hypothalamic-Pituitary-Gonadal Axis (Pathway Figure Optical Character Recognition, ))
EGFR, FOS, MAX, MYC, SOX2 (PMC10375641__F5; Super-enhancers complexes zoom in transcription in cancer (Pathway Figure Optical Character Recognition, ))
CCL3, MYD88, TLR3, TLR7, TLR8 (PMC10892479__F5; Illustrates a diagrammatic representation of the intracellular signaling pathways activated by SARS-CoV-2 infection (Pathway Figure Optical Character Recognition, ))
BMP2, FOSB, ID2, ID4, IGF1, SMAD6 (PMC2387183__F4; Autocrine/paracrine induction of osteogenesis in hMSCs by PKA signaling (Pathway Figure Optical Character Recognition, ))
CIT, LPA, MAL (PMC11118972__F5; Effect of pteF deletion on cell metabolism (Pathway Figure Optical Character Recognition, ))
PSTK, SLA (PMC2647704__F5; Schematic of selenoprotein synthesis (Pathway Figure Optical Character Recognition, ))
CDK4, CDK6, MDM2 (PMC1937548__F4; Comparison of nonsynonymous substitution rates among members of RB and p53 signaling pathways (Pathway Figure Optical Character Recognition, ))

Collection: PFOCR Pathway Figure Associations 2024
